Set: mantle zone of p2ZL
Species: Mus musculus
Database: Enrichr library Allen Brain Atlas
Set type: genes expressed above or below the brain average in a brain structure
Resource: http://www.brain-map.org/

Up-regulated or higher (301):
St3gal4, Htra4, Kcnc2, Qrfpr, Iah1, Prkcd, Cbx8, Cbx4, Plcb4, Pmch, Rnase9, Lrtm2, Rab37, Rab4a, Csrp1, Guca2a, Gbe1, Pdp1, Adamts19, Osbpl5, Gabbr2, Gdpd5, Fam161a, Pkp2, Ptpn4,
Cacnb2, Unc5c, Rgs8, Reg4, Tspan14, Slitrk6, Gjc1, Il27ra, Anapc7, Ift57, Sptlc2, Tspan33, Zfhx3, Akr1e1, Ankrd22, Senp8, Gc, Phactr4, Ces5a, Pax6, Shc3, Shc1, Tgds, Chrnb2, Chst8,
Serpinb2, Pcdhb3, Otp, Sack1e, Fryl, Sema4g, Snx29, Ntng1, Ccdc7a, Lrrtm1, Grid2ip, Tpd52l1, Usp44, Oxnad1, Chrna4, Ptprj, C2ORF88, Ptpn7, Il9r, AKR1C4, Grm1, Ddhd1, Trit1, Dpt, Atg4a,
Ptk6, Rora, Atp11c, Afap1, Hcrt, Lss, Frmd4a, Dcstamp, Gss, Lamp2, TP63, Shd, Ddah1, Clic6, Caprin2, Ybey, Fbxo48, Tcf7l2, AIM1, Khdc4, Rab3c, Flnb, Kcnj12, Gpr82, Tmprss3,
Tiprl, Rims2, Myo5a, Acsl3, Bmper, Arhgap6, Ppard, Irag1, Scube2, Rasl11a, Nrl, Sash1, Rhou, Fads6, Creg1, Ramp3, Zdhhc14, SLC35E2B, Gpr12, Kcnip4, Sh3kbp1, Ankmy1, Irf6, Hsd17b1, Vav3,
Ccdc136, Hrh3, Crybb3, Zscan21, C9ORF142, Shisal1, Osbpl3, Kcnj2, Gzma, Myh13, Galnt5, Tm7sf2, Klk10, Raver2, Oas2, Or10v1, Pakap, Iyd, Hexim1, Epn3, Fabp1, Mmp20, Fgf16, Secisbp2l, Nell1,
Nr2f1, Rreb1, Atpaf1, Vangl1, Trpc3, Tmem236, Spock3, Or6a2, Opn3, Tln2, Fhdc1, Lancl3, Plekhg1, Adra2b, L1cam, Hycc2, Slc22a15, Aebp1, Nt5dc3, Ankrd34c, Retreg1, Adarb1, Sel1l3, Cdc25c, Zfp804a,
Nin, Vsig8, Tecta, Tlr9, Adgrf5, Tfcp2l1, Frmpd2, Zmat4, Rims3, Maob, Socs6, Ucn3, Th, Prkd1, Fam20c, Lrrc36, Gabrd, Tmem139, Gpr4, Samd5, Adgra1, Slc25a41, Mark4, Plekha7, Mrgprd,
Syt9, Glipr2, Mical2, Wfdc5, Tnnt1, Prss27, Lcn8, Oxt, Wdr86, Cnksr1, Slc25a37, Adarb2, Zdhhc22, Ifi35, Rgs16, Phf20, Ppp2r5d, Lig4, Cdc6, Tafa4, Clmn, Prkch, F2r, Themis, Trdmt1,
Gpc1, Pcdh9, Camk1d, B4galt5, Prox1, Rorb, Pcdha1, Mmp15, Rpl27, Gtf2ird1, En1, Cit, Amotl1, Spag16, Fah, Iqck, Abhd12b, Gabra4, Fign, Agfg1, Ctif, Ero1b, Coro2a, Cacna1c, Tmem41a,
Entrep1, Avpi1, Lef1, Pde7b, Adcy10, Tbc1d14, Slc29a1, Oplah, Grk5, Srgap1, Eml3, Cbln4, Gdf11, Txn1, Inpp4b, Selenbp1, Prr11, Pmvk, Enah, Nags, Plekha8, Ppp4r4, Fem1c, Isl1, Adamts15,
Xylt2, Mybph, Ccdc60, Kcnq3, Gpx1, Siglecl1, Tmem163, Marco, Fancl, Sh3d19, Far2, Dnaaf19, Zfp423, Fras1, Cdyl, Atad5, LHFP, Rrad, Ctxn2, Cnksr3, Sema6a, Extl3, Col15a1, Has2, Apbb2,
Ptpn3

Down-regulated or lower (300):
Gcnt2, Il2rb, Wfikkn1, Rgs1, Lztfl1, Morc4, Tlr8, Emg1, Celsr1, Ebf4, Shh, Elf3, Mrpl11, Ctsz, Rnf38, Hspa14, Plscr1, Tmbim4, Mrps6, Dhrs7c, Slc25a24, Zfp82, Dtna, Cflar, Glod5,
Foxs1, C11ORF65, Rnps1, Cxcr2, Lama3, Rab34, Or10s1, S100a6, Susd3, Pak6, LGALS9B, Bcl10, Ctbp2, Mob3b, Abcg2, Gemin5, Tmtc1, Ca1, TAS2R40, Il11ra1, Slc5a7, Layn, Ttc38, Cln8, Stk36,
Ptpru, Gata4, C2cd4a, Nfya, Degs2, Kdm5c, C11ORF84, UGT2B28, Pgd, Cripto, Fignl1, Fetub, Chek1, Pygm, Kdm2b, Prelp, Hunk, Bcl2a1a, Cox16, Ano9, Tbx3, Aldh1l2, Pdik1l, Polr3g, Birc5,
Dppa4, G6pc1, C8ORF58, Stx19, CYP4F2, Ddit4l, Zdhhc13, Samd11, Lrrc14b, Fosl1, Ttll12, Nfam1, Crtam, Greb1l, Rpp21, Zfp474, Snx4, Tpbg, Satl1, Pgm2, Ppm1d, Acsm4, Aox1, Mrpl24, Gmip,
Meox1, Rubcnl, Akr1d1, Mto1, Pigf, Stk40, Dnd1, Slc25a14, C12ORF56, Fbxo5, Fsip1, Ldoc1, Cd96, Leo1, C18ORF54, Gxylt2, Fgf15, Rpap1, Patl1, Socs3, Rpl12, Dcaf5, Igbp1, Naf1, Fbxl18,
Eif3k, Pgap3, Col18a1, Alppl2, Atp6v0a4, Col5a2, Pskh1, Rsad2, Fundc1, Dip2c, Col27a1, Wdhd1, Gbp6, HIST1H2BI, Rhpn1, Acat2, Bcr, Slc9a9, Tfap2b, Commd2, C1ORF115, Fasl, Sp110, Bola1, Taar2,
Sh2d1a, Slc9a5, Cdc73, TAS2R7, Afdn, Zfx, Slc5a2, Insl5, Atf3, C1ORF52, Sall3, Tmem44, Pomc, Psapl1, Cimap1c, Sfrp1, Thap1, Slc22a5, Klf11, Hyls1, Nxn, Cfap68, Ctdspl, Ssbp2, Tmem37,
Avpr2, Cop1, Dnai2, Cfap65, Btk, Krt40, Col5a1, Pigc, Nat1, Gpr18, Snx11, Irgc, Wscd2, CXORF23, Rasgef1c, Thbd, Pabpc4, Gfus, Pde1c, Slc67a2, Mmp19, Sstr5, Upk1b, Pla2g10, Rhbdf2,
Ccdc83, Fcho2, Cdkn1a, Tatdn3, Myorg, Itpkc, Rpgrip1l, Nudcd2, Igfbp6, Tram2, Tmem132c, Mpp4, Kcng1, Panx3, Garin5a, Nipa2, Mmp11, Trpc5, Col23a1, Zbp1, Lad1, Gtf2a2, Krt32, Or56a4, Ckap2l,
Mcoln3, Rabl3, Metap1, Mdk, Pcbd2, Dhtkd1, Tmigd1, Ahsg, Gbp2, Det1, Tmem231, Apoc2, Pfkfb4, Duoxa2, Alg1, Tmco4, Wnt2b, Lat2, Meig1, Neurl1a, Mctp1, Tmed1, Asb5, Pgr, Marchf4,
Sox5, Fastkd5, Psmd12, Pdk4, Rnf139, Ctsk, Rnf41, Rnase4, CXORF66, Onecut2, Lep, S100a9, Dennd3, Gfpt2, Lrrc55, Prickle3, Cdkn2aip, Rag2, Ccdc18, Tmem181a, Sla, Emx1, Dpp3, Msl1, Adamtsl5,
Rbp4, Tnfrsf11b, Fdxacb1, Retn, AKR1C3, Pgc, Xtbd1, Ccdc80, Me2, Fgf6, Prss38, Or6b1, Ephx1, Rras, Laptm4b, Nufip1, Smurf2, Pim3, Cacng1, Pou2f3, Zc3h12c, Gpr174, Adam11, Klrb1, Asb17
